Sodium pump subunit alpha-1 (ATP1A1)
Therapeutic Target Database, successful target

Gene: ATP1A1
Synonyms: Sodium/potassium-transporting ATPase alpha1; Sodium pump 1; Na+/K+ ATPase 1; ATP1A1
Class: Acid anhydrides hydrolase
EC number: EC 7.2.2.13
Function: This is the catalytic component of the active enzyme, which catalyzes the hydrolysis of atp coupled with the exchange of sodium and potassium ions across the plasma membrane. This action creates the electrochemical gradient of sodium and potassium ions.

Drugs by highest clinical status
Approved: Lumefantrine (binder); Chloroprocaine (blocker); Deslanoside (binder); Acocantherin (binder); Almitrine (binder); Artemether (binder); Acetyldigitoxin (modulator); Aluminium (binder)
Phase 1: UNBS-1450 (inhibitor)
Investigative: DIGITOXIGENIN (inhibitor)
